Organism: Escherichia coli K-12
Source: iModulonDB, PRECISE 278
Method: independent component analysis of RNA-seq profiles; genes with weights of opposite sign move in opposite directions

Genes (3):
- thrA (fused aspartate kinase/homoserine dehydrogenase 1): weight +0.479
- lrhA (DNA-binding transcriptional dual regulator LrhA): weight +0.172
- borD (prophage lipoprotein BorD): weight +0.146

iModulon: thrA-KO
Function: Accounts for thrA knock-out
Category: Genomic Alterations
